Disease: macrocytic anemia
Species: Rattus norvegicus
Database: Alliance of Genome Resources disease annotations
Description: An anemia that is characterized by the production of abnormally large red blood cells and mean corpuscular volume (MCV) (more than 100 fL).
Identifier: DOID:2361
Synonyms: macrocytic anaemia; macrocytic anemias
Parent terms: is a anemia
Child terms with annotated genes: chromosome 5q deletion syndrome (3); overhydrated hereditary stomatocytosis (1); megaloblastic anemia (9)
Evidence codes: IEA electronic annotation

Associated genes (1):
- Kit (KIT proto-oncogene receptor tyrosine kinase): implicated via orthology, IEA based on Kit (Mmu)

Further genes annotated to more specific terms (13):
Amn Cblif Dhfr Klf1 LOC120101650 Mthfd1 Mtrr Rhag Rps14 Slc19a1 Slc19a2 Slc19a3 Tcn2
